Organism: Rattus norvegicus
Source: Gene Ontology annotations
Aspect: molecular function
Evidence codes: IBA biological aspect of ancestor; ISO sequence orthology

Genes annotated directly (4):
- Ccr5: enables, IBA; ISO
- Ccr1: enables, ISO
- Ccr1l1: enables, IBA
- Ccr2: enables, IBA

GO term: chemokine (C-C motif) ligand 5 binding
Binding to chemokine (C-C motif) ligand 5.
Identifier: GO:0071791
Synonyms: CCL5 binding; RANTES binding; Regulated upon Activation, Normal T-cell Expressed, and Secreted binding
Parent terms: is a C-C chemokine binding
